adaptive immune memory response involving T cells and B cells
Sus scrofa, Gene Ontology annotations

An immune response mediated by reactivated memory T cells and B cells and directed against a previously encountered antigen, being quicker and quantitatively better compared with the primary response.

Identifier: GO:0090717
Parent terms: is a adaptive immune response based on somatic recombination of immune receptors built from immunoglobulin superfamily domains; is a adaptive immune memory response
Aspect: biological process
Evidence codes: IBA biological aspect of ancestor; IEA electronic annotation; ISS sequence or structural similarity

Genes annotated directly (1):
- CD70 (CD70 molecule): involved in, IBA; IEA; ISS
